# transition metal ion transmembrane transporter activity

Organism: Homo sapiens
Source: Harmonizome dataset GO Molecular Function Annotations
Set type: molecular function
Association: gene-molecular function associations from curated gene annotations
Measurement: association by literature curation

Catalysis of the transfer of transition metal ions from one side of a membrane to the other. A transition metal is an element whose atom has an incomplete d-subshell of extranuclear electrons, or which gives rise to a cation or cations with an incomplete d-subshell. Transition metals often have more than one valency state. Biologically relevant transition metals include vanadium, manganese, iron, copper, cobalt, nickel, molybdenum and silver. (Gene Ontology, GO_0046915)

Genes (27):
ATOX1 ATP7A ATP7B CCS SLC11A1 SLC11A2 SLC25A37 SLC30A1 SLC30A3 SLC30A4 SLC30A5 SLC30A6 SLC30A8 SLC31A1 SLC31A2 SLC39A1 SLC39A12 SLC39A13 SLC39A14 SLC39A2 SLC39A3 SLC39A4 SLC39A6 SLC40A1 TRPM2
TTYH1 ZP3

Link: http://amigo.geneontology.org/amigo/term/GO:0046915
